Gastric Adenocarcinoma
Homo sapiens, Harmonizome dataset DisGeNET Gene-Disease Associations

A stomach carcinoma that derives_from epithelial cells of glandular origin. (Human Disease Ontology, DOID_3717)

Link: https://www.disgenet.org/browser/0/1/0/C0278701
Set type: disease
Association: gene-disease associations curated from genetic association studies
Measurement: genetic association by data aggregation from genome-wide association and other genetic association studies

Genes (402):
ATM, ERBB2, SMAD4, CCNG2, TTN, IGFBP6, TOP2A, BMPR1B, CCND1, MUC3A, LTA, CD44, AQP3, PLA2G2A, TRAF4, GATA4, TLK2, GAB1, WRN, LGALS1, NTRK3, LILRB1, PROM1, BRD3, CCNB1,
SOX10, CDH17, MCC, KLF5, VEGFD, CDX2, MYEOV, CXCL8, CLDN1, STAT3, MST1, CLIC1, IGFBP3, ELF3, HSPA5, FOXP3, HRAS, ITK, SLC6A5, GAD1, TYMS, S100A9, CNMD, EGFR, CFC1,
RPN2, TNS4, GALNT2, MAP2K2, APC, PTGS2, FBXW7, MMP7, MDM2, KLF4, CDH1, F3, SRI, S100A8, CD24, TIMP2, CXCR1, KRT17, STOM, BRAF, GAL, SMAD2, RPS6KA3, RIOX2, AKT1,
GRP, CXCL16, WWOX, CD99, PIK3CB, EMC6, LRTM3, GAST, TAP1, SSTR3, PALB2, FOSL1, TXNDC5, REG1A, KISS1R, SLC12A9, DAPK1, MINK1, NET1, CDK9, ABCC4, FOXM1, PSCA, IFNA2, MET,
TRPA1, MTAP, SLCO2A1, IFNA1, SMUG1, NAT1, EPHA2, DCLK1, AXL, IL1B, PTHLH, MYC, INSR, PLCG1, HNRNPA2B1, POLE, KRAS, TAC1, MSLN, ISL1, EPHB4, LIMS1, PDGFRB, MTOR, MT-CO2,
KDR, FGFR2, AKT3, RHOA, LATS2, ARID1A, PPARD, MLKL, GNAS, MDM4, TMPRSS13, JAK3, RAF1, PIK3CG, GSTT1, BAP1, MAP2K1, MATN3, ELAVL2, RIN1, IRF2, SGCB, PRKD2, SLC6A2, SQSTM1,
GCFC2, KPNA2, KIT, BTLA, IFNA13, PLAC1, RUBCNL, STOML2, APEX1, CEACAM5, TAP2, DOK2, ZNRF3, PTPRD, HPGD, ESR2, IL24, CDKN2A, GALNT18, PTEN, CYP2A6, ANTXR1, PIK3CA, SPARC, RAC1,
NQO1, KISS1, TSPAN1, MTHFR, ANXA7, FAT4, BRDT, BRD2, PTPN3, SMAD7, EPN3, GUCY2C, GALNTL5, CLDN6, COL5A2, PRPF38B, IFNA17, TP53, EPHB1, MMP11, GLS, JAG1, VEGFA, ZDHHC2, FGFR1,
POTEF, PGF, LAYN, LRBA, SRSF7, SBK1, ACOT1, CD80, CLDN3, SST, SULT1E1, CDC25A, LGALS3, MARK1, PCNA, LTO1, SERPINB2, AICDA, COL18A1, BMPR1A, TRPM7, A4GNT, GSTK1, NAT2, HOXD4,
IGF2, SDHA, DNM1L, ENO1, CD68, SIRT1, CLDN7, DICER1, MCL1, GNL3, SLC39A1, HLA-DQA1, CEACAM6, GHSR, CYP2E1, PPARG, LPAR2, NOTCH1, CGB5, A4GALT, MGAT5, ABCC1, ACVR2A, YAP1, ERBB3,
COL4A1, RAB1A, MMP9, HDAC8, LETM1, REM1, PLAGL1, IL17F, IL1RN, MED12, CTNNBIP1, RTKN, CD276, ACVR1, COLQ, TRIM15, PIK3CD, IL10, HSPA4, WDHD1, PLCE1, MUC6, PTPN4, CA9, ADRB2,
SOX2, CXCR4, EBAG9, CD163, HSPB1, ETV4, FASLG, TGFB1, STMN1, RBM45, DACT2, MLH1, LMLN, PRPF31, ACTB, CDKN1A, B2M, CYLD, HMGB1, NRAS, HLA-DRB1, CASP7, CHGA, ZEB2, JRK,
ETS1, VTCN1, NES, MAP3K9, ANXA1, STK26, GATA3, HSPB2, ALPG, CD247, GPR15, HMOX1, ANKRD33, IL2RA, SPEG, TNF, SERPINE1, AQP1, FGF9, ERCC1, FASN, NCOA1, ESPL1, ISG20, SPRY2,
ANGPTL4, PTPRF, DLK1, HIF1A, MSMB, BIRC5, MMP1, CYP1A1, ERN1, HPGDS, AFP, IST1, CREBBP, DKK1, PPIL3, SLCO6A1, NUP35, SNX10, GLI3, TRRAP, GSTM1, CD274, IL17A, ROS1, EPHA10,
EPAS1, TEX14, FAS, TGFBR2, HLA-A, CNOT9, CTNNB1, MMP2, HSPB3, MAP6, MCM7, MAP3K8, MCM5, FGF2, ING4, LGR5, GPR39, ANG, TRIM25, HNRNPA1, PRKCI, PRKAA2, PPP1R1B, MUC1, BCL2,
FOXO3, PTPN11, TIMP3, TNK2, GRK6, NOTCH2, MAP2K4, IGF1R, BRSK1, USP33, WEE2, TWIST1, MAP1LC3B, HLA-DQB1, HDAC6, PPP2R1A, UBE2C, CDK2, CXCR6, MAPK14, FLT1, EPHA8, AR, MSH3, IL6,
TNFSF15, CCR7
